Cell type: Secretory cell, Colon
Species: Mus musculus
Database: CellMarker 2.0
Cell Ontology: CL:0000151
Papers: Microscopic examination of spatial transcriptomeusing Seq-Scope. Cell 2021 (PMID 34115981)
Tissue: Colon
Condition: normal

Marker genes (3):
- Agr2 (anterior gradient 2): experiment (PMID 34115981)
- Fam3d (FAM3 metabolism regulating signaling molecule D): reported as Oit1; experiment (PMID 34115981)
- Spink4 (serine peptidase inhibitor, Kazal type 4): experiment (PMID 34115981)
